Gene set: Hsp90 protein binding (GO:0051879)
Species: Caenorhabditis elegans
Database: WormEnrichr library GO Molecular Function GeneRIF
Set type: genes linked to the term through PubMed papers that mention both

Genes (14):
sti-1, par-6, ttc-1, unc-45, gmeb-1, yap-1, hsp-90, tomm-70, hsp-12.2, pph-5, sgt-1, hlh-1, cdc-37, rpap-3
